Organism: Homo sapiens
Source: Probes & Drugs

Targets (8):
- BRAF (B-Raf proto-oncogene, serine/threonine kinase): biochemical pActivity 6.4; cellular pActivity 6.3
- EGFR (epidermal growth factor receptor): biochemical pActivity 7.23; cellular pActivity 6.68
- KDR (kinase insert domain receptor): biochemical pActivity 7.47; cellular pActivity 7.5
- MINK1 (misshapen like kinase 1): biochemical pActivity 7.0; cellular pActivity 7.0
- PTK6 (protein tyrosine kinase 6): biochemical pActivity 7.21; cellular pActivity 7.21
- RIPK2 (receptor interacting serine/threonine kinase 2): biochemical pActivity 7.39; cellular pActivity 7.39
- SRC (SRC proto-oncogene, non-receptor tyrosine kinase): biochemical pActivity 6.4; cellular pActivity 6.48
- TNK2 (tyrosine kinase non receptor 2): biochemical pActivity 7.48; cellular pActivity 7.48

Compound: BDBM50379214
